maturity-onset diabetes of the young type 10
Homo sapiens, Alliance of Genome Resources disease annotations

A maturity-onset diabetes of the young that has material basis in heterozygous mutation in the INS gene on chromosome 11p15.5.

Identifier: DOID:0111108
Synonyms: MODY10
Parent terms: is a maturity-onset diabetes of the young
Evidence codes: IAGP association of genotype and phenotype

Associated genes (1):
- INS (insulin): implicated, IAGP
